GO term: regulation of chromatin organization
Species: Saccharomyces cerevisiae S288C
Database: Gene Ontology annotations
Description: Any process that modulates the frequency, rate or extent of chromatin organization.
Identifier: GO:1902275
Synonyms: regulation of chromatin organisation; regulation of establishment or maintenance of chromatin architecture
Parent terms: is a regulation of cellular component organization
Regulates: regulates chromatin organization
Child terms with annotated genes: regulation of heterochromatin organization (17); negative regulation of chromatin organization (14); positive regulation of chromatin organization (3)
Aspect: biological process
Evidence codes: IDA direct assay; IMP mutant phenotype; IPI physical interaction

Genes annotated directly (9):
- CDC28 (cyclin-dependent serine/threonine-protein kinase CDC28): involved in, IPI with YTA7 PMID:22156209
- CHD1 (chromatin-remodeling ATPase CHD1): involved in, IMP PMID:22922743
- HIR1 (Hir1p): involved in, IDA PMID:16264190
- HIR2 (Hir2p): involved in, IDA PMID:16264190
- HIR3 (Hir3p): involved in, IDA PMID:16264190
- HPC2 (Hpc2p): involved in, IDA PMID:16264190
- ISW1 (chromatin-remodeling ATPase ISW1): involved in, IMP PMID:22922743
- JHD2 (histone demethylase): involved in, IMP PMID:27325136
- SET1 (histone methyltransferase SET1): involved in, IMP PMID:27325136

Complexes and other annotated entities (1):
- HIR histone chaperone complex: involved in, IDA PMID:16264190

Further genes annotated to more specific terms (17):
BDF1 BDF2 CTI6 DEP1 DOT1 ESS1 FKH1 FKH2 PHO23 RPD3 RXT2 SAP30 SDS3 SIN3 SIR4 WTM1 WTM2
